Relations of Homo sapiens DOK6 in curated interaction databases, through Pathway Commons

DOK6 interacts with ABHD11 (IntAct/BioGRID) [PMID 32296183]; ARID5A (IntAct/BioGRID) [PMID 32296183]; C1orf94 (IntAct/BioGRID) [PMID 25416956]; CCDC6 (BioGRID) [PMID 15286081]; CCDC8 (BioGRID) [PMID 31343991]; CNN1 (BioGRID) [PMID 33961781]; CRYBB3 (IntAct/BioGRID) [PMID 32296183]; CUL9 (BioGRID) [PMID 31343991]; EGFR (IntAct/BioGRID) [PMID 16273093]; ERBB2 (IntAct/BioGRID) [PMID 16273093]; ESR2 (IntAct) [PMID 21182203]; FAM86C1P (IntAct/BioGRID) [PMID 32296183]; LASP1 (IntAct/BioGRID) [PMID 32296183]; LGALS14 (IntAct/BioGRID) [PMID 32296183]; METTL27 (IntAct/BioGRID) [PMID 32296183]; NTF3 (IntAct) [PMID 20565848]; NTRK3 (IntAct/BioGRID) [PMID 20565848]; PCM1 (BioGRID) [PMID 15286081]; PRR22 (BioGRID) [PMID 32296183]; RBPMS (IntAct/BioGRID) [PMID 25416956]; RET (BioGRID/HPRD) [PMID 15286081]; RUSC1 (IntAct/BioGRID) [PMID 32296183]; SLC30A6 (IntAct/BioGRID) [PMID 32296183]; TBX15 (IntAct/BioGRID) [PMID 32296183]; TLE5 (IntAct/BioGRID) [PMID 32296183].
DOK6 interacts with USP54 (IntAct/BioGRID) [PMID 32296183]; YPEL3 (BioGRID) [PMID 32296183].